Organism: Homo sapiens
Source: ChEA3 tissue library, brain
Content: genes co-expressed with the factor in samples of this tissue

Co-expressed genes (300):
NMNAT1P4, MTND6P24, NDUFA9P1, PDCD1LG2, OCLN, ERAS, RP11-114M5.1, ZNF561, BNIP3P23, TAS1R2, RP11-72M10.4, RP11-490K7.4, ZNF286A, NCOA2, OR51H1, KB-1433G4.1, LINC02898, AC063976.7, PATE2, DCAF16, RP11-578F21.10, COPB1, NIBAN3, RPL39P34, PTGDR,
TCF23, MIDEAS, AC009961.5, AC007256.5, MCOLN2, RP11-626A5.2, RP11-118M12.1, RP11-241F15.10, TMPRSS4, CTD-2207L17.1, RP11-44F14.1, GGT6, EEF1A1P39, KRT18P52, PDE6A, IKZF3, GCSAML, TIMM23B, MTCO3P40, Z84721.4, ZNF814, SLC30A2, PTBP2, TRIM31, NANOGNBP3,
SDR42E1, ANGPT4, PTGIR, ANKRD30BP2, CTD-2165H16.3, ADGRE2, CNOT9, ZNF813, C1orf56, PRRG4, SULT1A1, AP000351.13, SCART1, OR51K1P, FAM74A4, AC092933.4, NHSL1, RDH16, HMGN2P39, RP11-177B4.1, C8orf48, LDLRAD1, DNAJB7, CRX, TNFRSF9,
RP1-179N16.3, KCNA7, CCDC150, RP13-565O16.2, SLC9A4, CSNK1A1, CAPZA1, HCAR1, PRH1-PRR4, NDE1P2, ZFP62, TRIM53AP, MEFV, CTD-2542C24.14, MYLKP1, LYL1, ZNF716, DELEC1, RP5-874C20.6, C2orf92, SLC5A1, GSG1, CIROZ, USP26, SYCP1,
ATP10B, ARHGAP19-SLIT1, RP11-286N22.8, FAM221A, CTCFL, BRAP, VENTXP4, CPA2, CEP162, AC016712.1, BSND, CABP4, GFI1B, LRRC74B, CNOT7P2, IL23R, ICAM4, MIER1, EPPK1, SLC35F5, PDE9A, PAPOLA, SNRPCP4, KLF8P1, RP5-1000K24.2,
AANAT, ZNF286B, RP11-333E13.4, SUCLA2P3, CCNC, KLRK1, GSDMA, OTUD6A, DADB-110M10.7, XXBAC-BPG32J3.19, ANAPC15, F2RL3, BPIFA4P, OR8S1, SPAG11B, DASS-312M4.10, FAM110D, LBX2, SBNO1, ANKLE1, MCOLN3, ZNF969P, GCM1, ASH1L, CFAP107,
GTF2IP7, CTC-359D24.3, TNPO1P1, OR2V2, PRDM14, SET, ELK4, WTAP, XKR9, CENPK, RP11-12A20.11, RAD52, TRA2A, ACSM6, IL12RB1, GYG2P1, EFCAB3, MLLT3, RP11-12A20.12, RP11-1394O16.1, TFAP2C, GIMAP1, PATE4, TXLNA, RP11-59D5__B.3,
SLC34A2, PRLHR, KCNE4, TMEM105, FHDC1, VNN3P, CGAS, SLC25A45, OR2X1P, FYB2, CYLC2, RP11-115C21.4, SH2D6, OR52N3P, RP11-568K15.1, RP11-145A3.4, MRLN, FOXL2NB, MTHFD1P1, LECT2, TMEM243, THYN1, CTD-3148I10.9, RP11-460G11.2, PRKD3,
ZNF487, USHBP1, VWA5B1, EIF4E, CATSPERB, SLFN12L, MR1, HMGB1P17, EPHA1, IDO2, HTN3, CLLU1, TRIM61, ASB18, GNAI3, YTHDF2, AC004824.1, AC004824.2, RP11-373E16.1, LSM12, LCLAT1, RSL24D1P8, RP11-157L3.11, NMNAT1, POTEC,
IPO5P1, CARD6, HMGCL, PGCKA1, PAXIP1, CTSLP2, LLPH, MYO1F, LGALS2, NIP7P3, EYA3, NDUFV2P1, CTD-2026D20.3, FBXO48, CASP8, LRRIQ1, C4BPB, RP11-358L22.2, MMADHC, ZNF578, ARID2, NCOA3, TMEM236, LY6G6D, EEF1A1P9,
NANOG, VN1R38P, CEP152, STMN1, OR10AE1P, PABPC1P11, IYD, RP11-10O17.1, ATP8A2P3, TOGARAM2, RP1-315G1.1, SLC35D4, MZB1, RP11-646I6.3, CKS2, ZFP42, CDH26, CELP, ACSM2B, CLCN3P1, ZNF486, EEF1A1P6, PKD1L2, PLAC8, RP4-635E18.9,
POU2F3, RPL21P135, CCL28, LY9, RP11-572P18.1, SNRPG, HSP90AA1, PAN3, PCDHGA8, GPR137C, PSMA2, RP4-814D15.1, CASP14, CCDC69, NOSTRIN, C2CD4A, ZNF433, RP11-678L1.1, AC013268.3, RP11-749H20.3, RP11-169K19.1, TM4SF20, C6orf132, CFAP206, G6PC1

Transcription factor: ZNF600 (zinc finger protein 600)
